# OTX2 (orthodenticle homeobox 2) (part 7 of 7)

Organism: Homo sapiens
Source: UniBind robust binding sites
Method: ChIP-seq peaks with a well-placed motif match, within 1000 bases of a transcription start site; from most of the collection's experiments

Genes with a site, most supported first, continued:
HLF, AC004584.1, COIL, ENSG00000279069, ENSG00000285897, SEPTIN4-AS1, RNU1-52P, MIR454, SMG8, GDPD1, CLTC, AC091271.1, LOC100996660, AC005746.3, LINC02875, MARCHF10-AS1, DCAF7, ENSG00000288894, ENSG00000265982, ENSG00000291117, LRRC37A3, PSMD12, NOL11, RPL17P41, PRKAR1A,
ABCA9, LINC01483, KCNJ16, AC005144.1, SLC39A11, AC032019.1, ENSG00000234721, GPRC5C, NAT9, SLC38A12, MRPL58, ENSG00000239607, ENSG00000228007, TRIM47, ENSG00000267518, SNORD1C, ST6GALNAC2, ST6GALNAC1, ENSG00000267168, ENSG00000267737, PGS1, LOC124904072, ENSG00000289689, EIF4A3, CARD14,
AC087741.1, AC120024.1, CHMP6, BAIAP2, BAHCC1, ALYREF, DCXR, DCXR-DT, ENSG00000278964, NARF, NARF-AS2, QTGAL, ENSG00000266397, MIR6718, TMEM200C, RNU6-349P, ANKRD12, NDUFV2-AS1, TWSG1, TWSG1-DT, AP001033.3, PPP4R1, LOC101927410, ENSG00000263682, LINC01255,
CHMP1B, LOC101927511, PSMG2, SEH1L, AC006557.3, ROCK1, ESCO1, AC027449.1, ENSG00000289624, RMC1, IMPACT, SS18, ENSG00000263829, RNU6-1289P, KCTD1, AC012588.1, CHST9, CDH2, DSG1-AS1, RNA5SP453, GAREM1, LOC112268208, ASXL3, ENSG00000267642, NOL4,
INO80C, ENSG00000267140, ENSG00000289891, MIR3975, ELP2, KC6, SETBP1-DT, ENSG00000266988, ENSG00000288545, ST8SIA5, ST8SIA5-DT, IER3IP1, ENSG00000267228, MIR4527, RNA5SP456, SNORD58A, ELAC1, ENSG00000267699, RNU1-46P, SS18L2P2, ENSG00000264296, DYNAPP2, AC007673.1, AC006305.1, ATP8B1-AS1,
AC105105.3, GRP, AC016229.1, RPLP0P12, ENSG00000267497, LOC100421385, CDH20, AC105094.2, VPS4B, RPL12P39, ENSG00000275448, AC005909.1, ENSG00000266304, ZNF407, ZNF407-AS1, TSHZ1, SALL3, TXNL4A, ADNP2, PARD6G, MADCAM1, ENSG00000266933, ENSG00000267751, POLRMT, PTBP1,
PRTN3, R3HDM4, CNN2, FAM174C, PWWP3A, DAZAP1, TCF3, AC005256.1, AC012615.5, LINGO3, RNU6-993P, THOP1, ZNF556, TLE6, GNA11, NFIC, ZFR2, AC016586.1, SIRT6, ANKRD24, ENSG00000280239, PLIN5, TIPE1, KDM4B, CLPP,
AC011491.3, GTF2F1, MIR6790, MIR6791, AC025278.1, ZNF557, MBD3L3, XAB2, PET100, ENSG00000268400, ENSG00000269153, TGFBR3L, AC022146.2, HNRNPM, OR7G2, ENSG00000267775, ZNF559, ZNF559-ZNF177, ZNF561, OLFM2, DNMT1, TMED1, C19orf38, ENSG00000289985, ZNF69,
ZNF763, ENSG00000257355, ZNF878, ZNF20, ZNF799, ENSG00000268744, ZNF443, ENSG00000268870, ENSG00000230310, TRIR, SYCE2, MIR5695, NFIX, ZSWIM4, IL27RA, AC022098.2, PALM3, ENSG00000141858, ASF1B, ADGRL1-AS1, PTGER1, ENSG00000290507, SLC1A6, EPHX3, CYP4F12,
POLRMTP2, ENSG00000279717, ENSG00000279198, KLF2, MYO9B, HAUS8, TMEM221, SLC27A1, RPL18A, ARRDC2, SSBP4, FKBP8, KLHL26, COPE, DDX49, GATAD2A, ENSG00000279039, ZNF714, ZNF493, AC074135.1, BNIP3P8, RPSA2, AC005394.1, LOC124904682, UQCRFS1,
UQCRFS1-DT, CCNE1, AC005597.1, ZNF507, PDCD5, ENSG00000290058, RHPN2, GARRE1, ZNF599, DMKN, RBM42, ARHGAP33, COX7A1, ZNF567, ENSG00000225975, AC011479.3, PSMD8, GGN, SPRED3, MAP4K1-AS1, LRFN1, GMFG, SAMD4B, AC011445.2, SERTAD3-AS1,
BLVRB, NUMBL, RN7SL718P, B9D2, CEACAM21, AC243960.1, RPS19, POU2F2, ENSG00000254887, MIR4323, TMEM145, LIPE, SMG9, ZNF45, ZNF224, ZNF226, AC138470.2, ZNF233, ENSG00000267173, ZNF285, APOE, MIR330, EML2-AS1, FBXO46, ENSG00000267395,
SYMPK, LOC93429, PPP5C, LOC124904731, DHX34, ENSG00000288827, KPTN, ENSG00000268061, NAPA, BICRA, AC010519.1, BICRA-AS2, TPRX2, SULT2A1, SPHK2, RPL18, DBP, SEC1P, RNU6-317P, PPP1R15A, NUCB1, NUCB1-AS1, DHDH, SNORD33, SNORD34,
CPT1C, AC011495.3, KCNC3, AC008655.2, NR1H2, ETFB, LIM2, AC020914.1, SPACA6, MIRLET7E, MIR99B, MIR125A, FPR2, ZNF577, ZNF649-AS1, ZNF701, LOC122539214, ZNF816, ZNF816-ZNF321P, ZNF702P, VN1R103P, ENSG00000269842, MIR1283-1, HMGN1P32, LENG9,
ENSG00000225370, ENSG00000267149, TNNI3, AC020922.4, ZNF784, ENSG00000267689, VN1R106P, AC006116.5, AC006116.9, ZNF542P, ZNF582, ZNF582-DT, ZNF583, ZNF71, ZIM2-AS1, MIMT1, ZNF460, ZNF549, ZIK1, ZNF135, ZSCAN18, ZNF329, ZNF8-ERVK3-1, ZNF8-DT, ZNF8,
ENSG00000269054, AC012313.9, ZBTB45, ALKAL2, ENSG00000228643, LINC01874, ENSG00000228799, AC144450.1, TRAPPC12, ENSG00000289136, LOC124905951, ENSG00000236790, AC093904.4, ENSG00000257135, DDX1, AC010745.3, MSGN1, ENSG00000223691, ENSG00000235497, ENSG00000234946, POMC, ASXL2, RNU6-942P, ENSG00000286707, TMEM214,
CAD, PPM1G, GCKR, CCDC121, GPN1, TRMT61B, WDR43, AC106870.1, LCLAT1, GALNT14, ENSG00000230046, BIRC6-AS2, SULT6B1, CEBPZOS, PRKD3, QPCT, ENSG00000285925, ENSG00000290100, RMDN2, RPL7P12, DHX57, LOC124900542, RPS13P3, DYNC2LI1, ENSG00000277311,
ENSG00000276048, AC009236.2, SRBD1, ENSG00000233829, U6, ENSG00000235369, FSHR, ERLEC1, ENSG00000115239, ENSG00000289065, EFEMP1, ENSG00000202344, ENSG00000272180, FANCL, AC007250.1, ENSG00000233723, RNA5SP95, TMEM17, MDH1, PELI1, ENSG00000288932, RN7SL635P, AC007389.5, MEIS1-AS2, AC017083.1,
GKN2, ANXA4, PCBP1, AC016700.3, C2orf42, SNRPG, TEX261, ENSG00000258881, DYSF, ENSG00000289327, ENSG00000289615, EMX1, STAMBP, AC073263.1, MOB1A, ENSG00000234521, LOXL3, SEMA4F, LINC01293, EVA1A-AS, LOC124906195, LRRTM4-AS1, ENSG00000228225, ENSG00000276362, ENSG00000290085,
CAPG, SH2D6, MAT2A, PARTICL, RN7SL126P, MRPL35, LOC124900517, RNF103, ENSG00000266931, ANAPC1P2, RGPD2, MTATP8P2, RNU2-63P, THNSL2, IGKV3-7, ZNF514, ZNF2, ENSG00000289685, ZNF892, ENSG00000289370, LINC03052, ENSG00000291126, ENSG00000204685, SNRNP200, LMAN2L,
CNNM4, ANKRD39, RNA5SP101, ENSG00000271569, RNU4-84P, LIPT1, ENSG00000273155, TXNDC9, EIF5B, LONRF2, LOC105373508, TBC1D8, AC011593.1, LINC01102, ENSG00000288565, MRPS9-AS2, TSLIG2, ENSG00000272994, ECRG4, ENSG00000240935, ENSG00000291125, ENSG00000236877, LIMS1-AS1, AC011753.2, MTLN,
ENSG00000236307, ENSG00000225496, IL38, PAX8, ZNG1B, ACTR3-AS1, ENSG00000279957, LINC01191, ENSG00000224967, DBI, C2orf76, SCTR, TSN, ENSG00000288524, RNY4P7, POLR2D, AC012306.2, SAP130, ENSG00000234044, UGGT1, ENSG00000289982, POTEF, MED15P9, AMER3, LOC124907890,
ENSG00000214077, MZT2A, MIR4784, CCDC74A, AC093787.2, ENSG00000018607, GPR39, LYPD1, ENSG00000232474, ENSG00000200708, MIR3679, ENSG00000289534, VDAC2P4, NXPH2, RN7SKP286, ENSG00000235352, RPL6P5, AC079163.2, ORC4, ENSG00000289474, LYPD6B, LINC01931, NMI, FMNL2, LOC124900522,
RPRM, MTND5P30, MTND4P28, AC009961.1, RBMS1, MIR4785, LINC01806, ENSG00000232320, AC008063.2, IFIH1, GCA, COBLL1, RNA5SP110, CERS6, SPC25, DHRS9, LOC124900531, RNU6-1006P, RNU6-182P, ITGA6, ENSG00000230104, MAP3K20, LOC100289479, CHRNA1, EVX2,
MTX2, IFT70A, RNU7-104P, MIR1258, ITGA4, RNA5SP113, FRZB, RNU6-1122P, RNA5SP114, SLC40A1, MFSD6, ENSG00000230611, PCGEM1, DNAH7, STK17B, HECW2-AS1, C2orf66, PLCL1, LINC01923, RNU7-147P, C2orf69, LOC101927687, TYW5, MAIP1, AOX1,
ENSG00000290906, RNU1-133P, RNU6-762P, ORC2, CASP10, RN7SL753P, RN7SL40P, ENSG00000289490, LOC100419679, ENSG00000227946, CMKLR2, ZDBF2, ADAM23, KLF7, MIR7845, AC007879.4, LINC01802, ENSG00000232799, RPE, ENSG00000234281, ENSG00000231017, LINC01953, VWC2L, BARD1, FN1,
ENSG00000230695, ENSG00000288791, LINC01963, ENSG00000233581, MARCHF4, IGFBP2, CTDSP1, AC021016.3, CYP27A1, NHEJ1, CNPPD1, RETREG2, AC009955.2, LOC105373888, SCG2, CCDC195, AC062015.1, SCYGR2, SLC19A4P, ENSG00000290097, SLC16A14, GPR55, MIR1244-1, EIF4E2, TIGD1,
MIR5001, ENSG00000228445, TRPM8, ARL4C, ENSG00000278593, AGAP1-IT1, RNU1-31P, AC084030.1, RAMP1, RNU6-1333P, CAPN10, CAPN10-DT, SRXN1, SCRT2, ENSG00000270299, FAM110A, PSMF1, AL110114.1, ENSG00000274322, TMC2, IDH3B, ENSG00000228293, AP5S1, AL121781.1, RASSF2,
TRMT6, TMX4, ENSG00000229766, ENSG00000182621, PAK5, JAG1, AL161938.1, LINC00687, RPS3P1, RPS10P2, SNRPB2, ENSG00000232241, ENSG00000202260, RRBP1, SNX5, MGME1, SLC24A3, AL136090.1, ENSG00000287430, CRNKL1, RN7SL690P, AL121759.2, AL117332.1, ENSG00000278410, AL109807.1,
LINC00656, LINC03125, LINC01721, ENSG00000274414, PYGB, GINS1, ENSG00000175170, FRG1CP, ENSG00000291100, ENSG00000282870, ENSG00000282995, AL031658.2, POFUT1, PLAGL2, KIF3B, ENSG00000287850, ASXL1, AL133343.1, ENSG00000285382, MAPRE1, SUN5, BPIFA1, MAP1LC3A, PIGU, UQCC1,
ERGIC3, ENSG00000232406, MTCL2, RBL1, RPRD1B, SNORA71D, ADIG, ENSG00000289012, ZHX3, ENSG00000232493, CHD6, LINC01728, AL035447.1, HNF4A, R3HDML-AS1, TTPAL, ADA, ENSG00000283440, RNA5SP485, TNNC2, SNX21, ZSWIM1, TP53RK, ENSG00000271784, EYA2,
ENSG00000239783, ENSG00000289329, ENSG00000237423, AL121888.1, AL035106.1, SNORD12B, ENSG00000277967, SPATA2, RNF114, PTPN1, BCAS4, RPSAP1, ATP9A, RNU6-347P, ZFP64, LINC01524, AL031674.1, TSHZ2, ENSG00000236352, BCAS1, CYP24A1, AL109828.1, MIR4325, CTCFL, VAPB,
STX16-NPEPL1, ATP5F1E, ENSG00000289837, AL389889.1, PSMA7, SS18L1, LAMA5, CABLES2, RBBP8NL, LOC105372710, AL117379.1, BHLHE23, ENSG00000272259, UCKL1, ZNF512B, ENSG00000275945, MIR3156-3, RBM11, ENSG00000288555, RNU6-426P, ENSG00000280432, RN7SL163P, BTG3, ENSG00000271486, ENSG00000233236,
LINC00320, AP000472.1, ENSG00000213885, AP001341.1, MRPL39, ENSG00000287109, MIR4759, LINC00113, HSPD1P7, CCT8, KRTAP27-1, KRTAP23-1, KRTAP7-1, ENSG00000229046, URB1, ENSG00000256073, LOC124905012, OLIG2, IFNAR1, ENSG00000289238, ATP5PO, AP000317.1, RCAN1, MORC3, AP000692.2,
ATP5MFP1, AP001432.1, VPS26C, AP001412.1, AP001437.1, AP001437.2, ERG, RPSAP64, SNORA62, GET1-SH3BGR, B3GALT5, DSCAM, LINC00323, ENSG00000224388, ENSG00000227702, UMODL1-AS1, TFF1, PDE9A, ENSG00000228709, UBE2G2, ENSG00000236519, SUMO3, SLX9, SLC19A1, LSS,
MCM3AP-AS1, PRMT2, TPTEP1, ENSG00000290931, ATP6V1E1, PEX26, AC016027.1, USP18, GSC2, CLTCL1, ENSG00000287146, RN7SL168P, HIRA, AC000082.1, LRRC74B, ENSG00000206145, ENSG00000290799, SDF2L1, AP000553.3, PPIL2, MAPK1, IGLVI-63, ENSG00000253631, DERL3, AP000350.6,
ENSG00000232050, SEZ6L, LOC105372971, ASPHD2, ENSG00000275942, Z97353.2, AL021153.1, PITPNB, C22orf31, CASTOR1, TBC1D10A, SF3A1, CCDC157, RNU6-564P, AC004832.4, AC004832.5, SEC14L3, SFI1, DEPDC5, ENSG00000285404, RTCB, AL049747.1, RBFOX2, ENSG00000288778, MYH9-DT,
TXN2, CACNG2, ENSG00000234688, MPST, TST, IL2RB, ENSG00000226233, ENSG00000226024, ENSG00000280216, TAB1, MIEF1, MIURF, RPS19BP1, CACNA1I, RBX1, SREBF2, SMDT1, ENSG00000182057, RTL6, SIRAL2, ENSG00000241990, ENSG00000197182, PKDREJ, CELSR1, ENSG00000288754,
FP325330.3, RN7SKP252, NCAPH2, LMF2, CHKB-DT, RPL23AP39, IL5RA, TRNT1, AC023483.1, MRPS10P2, ENSG00000144455, LOC105376944, AC023481.1, OXTR, IL17RC, ENSG00000288550, CRELD1, PRRT3, TATDN2, ENSG00000289763, GHRLOS, ENSG00000276678, SEC13, RNU6-377P, MKRN2OS,
CAPN7, AC091493.1, RBISP6, ENSG00000287069, RAB5A, EFHB, UBE2E1, NR1D2, RN7SL216P, ENSG00000272166, NEK10, AC099535.2, AZI2, ENSG00000283563, CMTM8, AC097639.1, CNOT10, CRTAP, RNU6-1301P, LRRFIP2, ENSG00000290046, ENSG00000236411, VILL, XYLB, CCR8,
SNORA6, MOBP, ENSG00000289279, AC122683.1, ZBTB47, ENSG00000230084, ZNF662, ENSG00000233509, AC098649.1, AC099782.2, ENSG00000288724, AC104304.3, KLHL18, PTPN23, PTPN23-DT, AC112512.1, RPL17P16, PLXNB1, CELSR3, ENSG00000228350, QARS1, AMT, ENSG00000244730, IP6K1, CAMKV,
SLC38A3, HYAL3, NAA80, HYAL2, ZMYND10, MANF, PARP3, RRP9, PHF7, UQCC5, MIR8064, CHDH, IL17RB, ARHGEF3, RPP14, HTD2, PXK, KCTD6, FHIT, LINC00698, ENSG00000224479, THOC7, PSMD6, ADAMTS9-AS2, TAFA1,
TAFA4, LMOD3, AC097634.2, ENSG00000163602, MTCO3P47, RNU7-19P, PDZRN3, AC108752.1, AC108690.1, ENSG00000242828, ENSG00000239519, RNU6-1129P, VGLL3, MIR4795, HTR1F, ICE2P2, AC106719.1, AC026100.1, ENSG00000232535, ENSG00000239445, TOMM70, TMEM45A, ENSG00000175841, ZBTB11, ZBTB11-AS1,
CBLB, DUBR, BRD7P7, ENSG00000242242, ENSG00000283669, CD200, NEPRO-AS1, SIDT1, ATP5PBP8, H2BP3, TIGIT, ZBTB20-AS5, GAP43, AC092468.1, LINC03051, ENSG00000243276, IGSF11-AS1, TEX55, ARHGAP31, RPL10P7, PTOV1P1, FSTL1, HGD, FAM162A, PARP15,
ENSG00000288806, MIR544B, SLC12A8, SNX4, ENSG00000242001, ALG1L1P, LOC124909426, HMCES, AC137695.3, CARMIL2P1, AC083906.3, AC130888.1, ATP2C1, AC016931.1, ENSG00000241438, CLDN18, ARMC8, MRAS, FAIM, RBP1, SLC25A36, AC108727.1, GRK7, TRPC1, ENSG00000244493,
SLC9A9, PLSCR1, PLSCR5-AS1, AGTR1, TM4SF4, ANKUB1, IGSF10, LOC102724289, DHX36, GPR149, MISO1, ENSG00000242017, VEPH1, RN7SKP46, LXN, GPR79P, TRIM59, TRIM59-IFT80, B3GALNT1, ENSG00000244321, GOLIM4, MYNN, LRRC34, LRRIQ4, AC073288.2,
AC026316.2, ENSG00000235943, AC104640.1, ENSG00000272660, AC090425.3, ENSG00000145075, RN7SL229P, DNAJC19, ENSG00000289859, PARL, RPSAP31, ENSG00000283765, HTR3E, EIF2B5, ENSG00000272721, ECE2, FAM131A, POLR2H, LOC107986163, ENSG00000288576, SNORA4, MCF2L2P1, LINC02043, ST6GAL1, AC022498.1,
ENSG00000288794, GMNC, FGF12-AS2, ATP13A4, LINC02048, LRRC15, ENSG00000232873, AC046143.2, PPP1R2, AC069213.1, SDHAP2, MIR570, LOC107984010, DYNLT2B, TM4SF19-AS1, ENSG00000272741, ZDHHC1P1, RNF168, FBXO45, WDR53, PAK2, SENP5, ENSG00000289446, NCBP2AS2, ENSG00000286870,
ENSG00000248564, PIGG, PCGF3, AC139887.5, FGFRL1, ENSG00000215367, CTBP1, MAEA, FGFR3, FAM193A, TNIP2, LINC01396, AC113615.1, MRFAP1L1, GRPEL1, SORCS2, AFAP1, ABLIM2, ENSG00000290015, DEFB131A, WDR1, RNA5SP155, LOC100422639, RNA5SP156, ENSG00000249780,
ENSG00000283219, KRT18P63, ENSG00000279379, KCNIP4-IT1, PPARGC1A, MIR573, ENSG00000251638, CCDC149, ENSG00000228154, ENSG00000286321, PCDH7, ENSG00000251182, AC093606.1, LOC101928622, AC110790.1, MIR4801, NWD2, RFC1, RNU6-887P, SMIM14, SMIM14-DT, ENSG00000249019, ENSG00000271278, RNA5SP160, ENSG00000249216,
RPS7P7, GUF1, ENSG00000248320, GABRA2, ENSG00000249330, TXK, TEC, LRRC66, FIP1L1, ENSG00000282278, PPAT, ARL9, AC105390.1, AC107396.1, MIR548AG1, ADGRL3, ENSG00000289308, RNU6-191P, ENSG00000285711, CENPC, UBA6, UBA6-DT, GNRHR, FTLP10, UGT2B10,
ENSG00000251529, AC021146.12, CSN3, MUC7, RNU6-520P, MTHFD2L, AC093677.2, AC096759.2, CXCL10, FAM47E, FAM47E-STBD1, AC107072.1, ENSG00000248117, BMP3, RNU6-499P, AC124016.2, THAP9, THAP9-AS1, ABRAXAS1, RN7SL552P, ENSG00000249262, SPARCL1, AC104785.1, AC097478.2, AC097478.3,
AC105445.1, ENSG00000248510, ENSG00000249055, LINC01216, ENSG00000286124, MANBA, AC096577.1, HADH, RNU6-431P, MCUB, GAR1, CCDC34P1, UGT8, ENSG00000228358, SEC24D, ARLN, FABP2, GTF2IP12, ENSG00000291203, NDNF, ENSG00000250344, TNIP3, QRFPR, PPIAP76, ANKRD50,
AC097462.3, INTU, ENSG00000289243, ENSG00000280711, ENSG00000280059, PCDH10, PCDH10-DT, LINC02511, AC131956.1, AC093903.1, ENSG00000250195, ELF2, ENSG00000288785, NDUFC1, IL15, ENSG00000250835, INPP4B, USP38, AC097658.2, AC097658.3, SMAD1, POU4F2, TTC29, AC097450.1, MIR4799,
AC080078.1, FHDC1, ENSG00000287642, SFRP2, FGA, MAP9, RXFP1, FNIP2, FSTL5, AC093788.1, TRIM61, RNU4-87P, AC097487.1, ENSG00000249623, RNY4P17, CBR4, ENSG00000251445, ENSG00000289508, ENSG00000249943, LINC02174, GALNTL6, RN7SL253P, RNU6-1096P, HAND2, HAND2-AS1,
MIR4276, GPM6A, SPATA4, ASB5, ENSG00000289520, RNU1-45P, AC108169.1, ENSG00000290012, MIR1305, AC079766.1, DCTD, WWC2-AS1, CLDN22, AC074194.1, IRF2, IRF2-DT, AC099343.4, LRP2BP-AS1, TLR3, ENSG00000249378, ENSG00000289879, SLC9A3, ENSG00000250385, CEP72, ENSG00000249650,
ENSG00000288549, IRX4, ENSG00000249116, LOC124901165, ENSG00000259603, ADAMTS16-DT, TENT4A, LINC02142, LOC105374645, ENSG00000279075, MIR4636, SEMA5A, SNHG18, AC092336.1, ENSG00000280017, ENSG00000250106, DAP, DAP-DT, RPS23P5, OTULINL, RNA5SP179, H3P21, CDH9, AC026433.1, AC022447.2,
RNU6-358P, ENSG00000249774, RNU6-378P, TTC23L, TTC23L-AS1, NUP155, RNU6-1190P, EGFLAM-AS4, LIFR, LIFR-AS1, MIR3650, ENSG00000251215, AC114977.2, OXCT1, ENSG00000249266, SELENOP, MRPS30, MRPS30-DT, AC114954.1, AC008808.2, AC022433.1, ENSG00000280159, CSPG4BP, MCIDAS, IL6ST-DT,
LOC124901197, RNA5SP185, SETD9, AC008937.1, RAB3C, ERCC8, NDUFAF2, SMIM15, ENSG00000251279, ENSG00000241991, RGS7BP, PPWD1, CENPK, ERBIN, MCCC2, RN7SL153P, ENSG00000249085, ENSG00000248930, LINC02230, ENSG00000247993, ARHGEF28, RNU6-658P, LOC124900209, ENSG00000289535, RNA5SP186,
IQGAP2, S100Z, ALDH7A1P1, LHFPL2, ARSB, ENSG00000238254, LOC124900204, ENSG00000289317, ZCCHC9, CKMT2-AS1, AC026726.1, AC104118.1, RNU6-448P, EDIL3, EDIL3-DT, ENSG00000280009, AC008539.1, RN7SKP34, MIR4280HG, MIR9-2, ENSG00000288740, POLR3G, ENSG00000251361, FAM81B, RFESD,
ENSG00000251348, ENSG00000250362, AC008592.2, ENSG00000248202, AC008522.1, SLCO4C1, AC091987.1, AC008871.1, ENSG00000249068, WDR36, AC008572.1, ENSG00000224032, SNORA13, EPB41L4A, EPB41L4A-DT, YTHDC2, CCDC112, CMC1P2, SEMA6A, SEMA6A-AS1, SEMA6A-AS2, DTWD2, SRFBP1, LOX, ENSG00000242814,
PHAX, SPMIP10, SELENOTP2, MEGF10, MEGF10-DT, ISOC1, ADAMTS19, ENSG00000251680, RNU7-53P, FNIP1, ENSG00000273217, ACSL6, LINC02863, RNA5SP192, AFF4-DT, ENSG00000287054, ENSG00000279691, ENSG00000280420, TXNDC15, AC008406.2, LINC02900, SLC25A48, ENSG00000164616, ENSG00000271196, ENSG00000289267,
PURA, LOC124900193, HARS2, HARS1, PCDHA8, PCDHAC1, PCDHB1, PCDHB10, PCDHGA4, PCDHGA10, PCDHGC3, PCDHGC4, ENSG00000289478, ARHGAP26-AS1, ENSG00000279679, PRELID2, SPINK5, SPINK13, ENSG00000283653, ADRB2, GRPEL2, ENSG00000285736, ENSG00000241112, CAMK2A, ENSG00000254333,
ZNF300, LOC100419553, SLC36A1, FAXDC2, GEMIN5, AC025437.1, ENSG00000253772, AC008601.1, RARS1, FBLL1, PANK3, AC011389.2, INSYN2B, LCP2, GABRP, AC011410.1, ENSG00000290019, AC008429.3, CREBRF, BNIP1, ENSG00000253172, AC113346.1, ENSG00000280139, DBN1, ENSG00000279821,
RN7SKP70, MSANTD5, ENSG00000253617, ENSG00000222448, MRNIP, MRNIP-DT, RNF130, GFPT2, CNOT6, ZFP62, ENSG00000233937, ENSG00000285578, DUSP22, ENSG00000287265, EXOC2, ENSG00000271727, FOXF2, SERPINB9, SERPINB6, LINC01011, ENSG00000271361, ENSG00000288612, ENSG00000288840, SLC22A23, RPS25P7,
ECI2, ECI2-DT, AL136309.4, ENSG00000285694, RPL34P16, RN7SL554P, RREB1, ENSG00000219375, TXNDC5, TFAP2A, PAGE4P1, NEDD9, AL022724.2, EDN1, RNF182, ENSG00000287626, MIR4639, TPMT, DEK, ID4, ENSG00000240869, RNU6-141P, LINC00581, ENSG00000235743, ENSG00000219582,
DCDC2, ALDH5A1, ENSG00000288851, ENSG00000219681, H4C1, H3C4, H2BC8, H3C5P, H1-3, H2BC10, ENSG00000290789, ENSG00000243307, POM121L2, H4C11, H2BC16P, H2AC16, ZNF165, AL121944.1, ENSG00000280107, ZSCAN23, ENSG00000287279, TRIM27, RN7SL471P, ZNF311, HCP5B,
HLA-L, HLA-E, ABCF1, PPP1R10, MRPS18B, PPP1R18, CCHCR1, HCP5, ENSG00000233902, GPANK1, ENSG00000204422, LY6G6D, ENSG00000255552, SNORD52, HLA-DPA1, MIR219A1, ENSG00000289975, ITPR3, ENSG00000220643, ANKS1A, FKBP5, ENSG00000275550, CCDC167, ENSG00000204110, KCNK16,
DAAM2, PGC, ENSG00000237107, SRF, ZNF318, LOC124900224, EXOSC8P1, AL157371.1, LINC02537, ENSG00000231881, MYMX, DRC5, AARS2, ENSG00000279076, CLIC5, AL356421.2, OPN5, RNU1-105P, CENPQ, MMUT, GSTA4, ELOVL5, AL034374.1, HCRTR2, RNU6-626P,
BEND6, PRIM2, LINC00680, LOC101927293, ENSG00000283352, KHDRBS2, ENSG00000218274, AL646090.2, ENSG00000230910, LOC127898563, SLC25A6P6, RNU6-411P, MIR30A, KRT19P1, KHDC1L, DPPA5, ENSG00000290002, MTO1, ENSG00000285401, MYO6, RNU6-84P, PHIP, HMGN3, ENSG00000235357, BCKDHB,
AL122017.1, LINC01526, LINC02542, UBE3D, ENSG00000230852, CEP162, NT5E, ENSG00000280232, ENSG00000217272, ENSG00000218313, LOC124901358, SRSF12, PM20D2-AS1, UBE2J1, ANKRD6, ENSG00000237027, MDN1, AL590814.1, ENSG00000219387, EPHA7, ENSG00000289081, RN7SL797P, POU3F2, SIM1, ENSG00000214428,
ENSG00000286084, U4, RTN4IP1, QRSL1, MTRES1, BEND3, ENSG00000234206, CDK19, ENSG00000218676, Z97989.1, LINC02518, MARCKS, LINC02880, HS3ST5, ENSG00000218428, TSPYL1, RSPH4A, ENSG00000217089, VGLL2, ENSG00000287253, DCBLD1, HSF2, ENSG00000279453, FABP7, HDDC2,
RNA5SP216, TRMT11, CENPW, KIAA0408, CCN2, ENSG00000280155, EYA4, ENSG00000234567, SLC2A12, Z84486.1, CT69, MAP3K5-AS1, MAP3K5, SLC35D3, IFNGR1, ENSG00000213108, HEBP2, ENSG00000215878, HECA, AL031772.1, TXLNB, ENSG00000236822, PEX3, ADAT2, FUCA2,
LTV1, ENSG00000289850, ENSG00000288551, RAB32, AL138916.1, AL033504.1, AL445123.1, KATNA1, LOC645967, AL450344.3, AL078582.2, ENSG00000275419, LOC100421330, ENSG00000287092, ENSG00000289830, LOC115308161, ENSG00000218596, TMEM242, ENSG00000271040, TMEM181, MIR3918, ENSG00000213076, RNU6-293P, SNORA29, SLC22A3,
MAP3K4-AS1, LOC124901457, AL445307.1, AL627443.3, RPS6KA2, ENSG00000231654, CEP43, ENSG00000272980, Z94721.3, AFDN, AL606970.1, AL136129.1, THBS2, ENSG00000285733, ERMARD, DYNLT2, ENSG00000227508, FAM157D, COX19, CHST12, GNA12, RADIL, AC006483.2, RNF216, SNORA80D,
INTS15, ZNF853, CCZ1B, LOC107986763, RPL23AP52, AC004160.1, MEOX2, ENSG00000287799, AC003986.2, FERD3L, TMEM196, AC007001.1, ABCB5, LINC01162, ENSG00000290069, SNHG26, GPNMB, LOC100506236, MIR148A, AC010719.1, AC010677.2, HOXA1, HOTAIRM1, ENSG00000276528, ENSG00000233830,
ENSG00000174495, CPVL, WIPF3, GARS1, CRHR2, ITPRID1, AVL9, ENSG00000250756, RN7SL505P, ENSG00000228015, TBX20, ENSG00000289335, AC083864.1, RPS17P13, TRGV5, CDK13, ENSG00000259826, GLI3, C7orf25, PSMA2, MRPL32, ENSG00000256646, COA1, AEBP1, OGDH,
AC013436.1, H2AZ2, SNHG15, NACAD, AC004870.2, ENSG00000225507, LINC01445, SEC61G, SEC61G-DT, ENSG00000249773, MIR3147, ZNF679, ENSG00000277544, VKORC1L1, LINC00174, LINC03011, BUD23, DNAJC30, METTL27, POM121C, YWHAG, ZP3, UPK3B, LINC03009, CCDC146-AS1,
APTR, ENSG00000232756, RPL13AP17, MAGI2, SEMA3C, CACNA2D1, SEMA3E, ADAM22, SRI, AC003991.1, SLC66A2P1, ZNF804B, DPY19L2P4, CFAP69, ENSG00000289836, CLDN12, ENSG00000273299, FZD1, AC000120.1, AC007566.1, ENSG00000237160, SEM1, BRI3, NPTX2, ENSG00000288889,
TRRAP, ARPC1A, ENSG00000284292, LOC105375421, CYP3A43, ZKSCAN1, ZSCAN21, TSC22D4, ACTL6B, GIGYF1, POP7, FIS1, RNU6-1104P, LNCPRESS1, COL26A1, CUX1, PMPCB, SLC26A5-AS1, ORC5, RINT1, SYPL1, DUS4L, COG5, DUS4L-BCAP29, BCAP29,
AC004839.2, NRCAM, LOC100419644, AC073071.1, ENSG00000226965, RN7SKP187, ENSG00000279288, ENSG00000275359, ST7-AS1, ENSG00000273596, ENSG00000288635, CTTNBP2, CPED1, AASS, AC073323.1, IQUB, RPS2P31, LOC101928254, ENSG00000280347, LINC03012, GCC1, MIR593, ENSG00000280828, FLNC-AS1, TNPO3,
TPI1P2, RNY1P11, ENSG00000286722, STRIP2, CPA4, CEP41, ENSG00000278055, COPG2, AC234644.2, AC058791.1, RPL27P11, ENSG00000223436, CHCHD3, AGBL3, WDR91, ENSG00000276067, STMP1, DGKI, ENSG00000289438, RPS3AP28, MKRN1, BRAF, AC005692.2, TRBV8-1, TRBV5-3,
TRBV6-5, TRBV5-7, EPHB6, KEL, TMEM139, RN7SL535P, FAM131B, ENSG00000176510, ENSG00000270729, ENSG00000290815, DUTP3, ENSG00000270200, AC005229.4, RNU6-650P, ZNF786, ZNF282, RARRES2, TRPC6P3, KMT2C, DPP6, PAXIP1, ENSG00000278998, ENSG00000218672, AC008060.2, RBM33,
RBM33-DT, AC009403.2, ESYT2, ENSG00000253166, AC004908.2, TDRP, AF067845.5, CLN8-AS1, ARHGEF10, MYOM2, FAM66B, ERI1, SOX7, SOX7-AS1, MTMR9, AF131216.4, FAM167A, ENSG00000269954, RNU6-397P, ENSG00000289145, NAT1, LOC105379301, ATP6V1B2, LZTS1, AC018541.1,
ENSG00000280215, GFRA2, XPO7, FGF17, CCAR2, TNFRSF10B, TNFRSF10B-AS1, ENSG00000253930, TNFRSF10A, TNFRSF10A-DT, CHMP7, LOXL2, NEFM, AF106564.1, KCTD9, CDCA2, ENSG00000289357, ENSG00000253100, MIR3622A, MIR4288, EXTL3-AS1, ENSG00000288735, AC084262.1, ENSG00000289334, RBPMS-AS1,
GTF2E2, SUMO2P16, ENSG00000253569, AC090993.1, ENSG00000286693, LOC124902062, ENSG00000219491, AC124067.4, ZNF703, ERLIN2, ASH2L, AC048387.1, SFRP1, AC113133.1, MIR486-1, MIR486-2, AC103724.3, IKBKB, RNF170, HOOK3, MIR4469, ATP6V1G1P2, PRKDC, MCM4, ENSG00000289275,
ENSG00000279881, SNAI2, ENSG00000288761, AC064807.2, AC022034.3, LINC02984, LYPLA1, AC018607.1, CHCHD7, PLAG1, UBXN2B, TOX-DT, TOX, LOC105375861, RAB2A, AC022182.1, C1GALT1P3, AC120042.2, ENSG00000270673, PPIAP86, MTFR1, ENSG00000285655, RNU6-1324P, AC021321.2, C8orf34,
C8orf34-AS1, NCOA2, LINC03020, ENSG00000254273, STAU2, ENSG00000254080, MIR3149, PKIA, RPS5P5, RNU6-1213P, AC012533.1, ENSG00000254014, PMP2, ENSG00000254151, ENSG00000240427, SNX16, LINC02235, PSMC2P2, CA2, ENSG00000253549, CPNE3, AC090572.3, ENSG00000253394, PIP4P2, AC016885.2,
CIBAR1, AC010834.3, AC084346.1, CCNE2, RNU6-690P, MTDH, ENSG00000270682, VPS13B, VPS13B-DT, RN7SL350P, AC018442.2, RGS22, POLR2K, LOC124901990, RNU4-83P, GRHL2, GRHL2-DT, ENSG00000289048, CTHRC1, MIR548A3, ENSG00000251003, AP000428.1, ANGPT1, EBAG9, EBAG9UORF,
LOC124902096, NDUFB9P3, AC055788.1, EIF3H, SLC30A8, MED30, RNA5SP277, AC091563.1, MTBP, MRPL13, HAS2-AS1, AC037486.1, SACK1A-AS1, FER1L6-AS1, AC100871.2, SQLE-DT, ENSG00000253543, ENSG00000271509, MIR1204, ENSG00000254275, ENSG00000229140, LOC124902026, ASAP1, AC090987.1, ADCY8,
DNAAF11, TG, MTCO1P49, MTND2P7, ZFAT-AS1, ENSG00000276140, ENSG00000277732, ENSG00000253288, KCNK9, ENSG00000280326, SLC45A4-AS1, MINCR, TOP1MT, SHARPIN, MAF1, HGH1, HSF1, BOP1, CPSF1, AC233992.3, FOXH1, SLC33A2, ZNF517, ZNF7, ENSG00000281769,
ENSG00000224092, RFX3, ENSG00000288963, AL137071.1, PLPP6, AK3, PLGRKT, RANBP6, GLDC, MAHAC, LURAP1L, LINC01235, RNU6-559P, RNU6-246P, CCDC171, HAUS6, RNU4-26P, AL357614.1, LOC105375992, ENSG00000222693, LINC01241, PLAA, IFNK, C9orf72, ENSG00000231991,
AL356489.2, MYORG, GALT, ENSG00000258728, ENSG00000288583, UNC13B, GBA2, RGP1, AL133410.2, GLIPR2, GNE, RNF38, PAX5, ENSG00000234680, ENSG00000276277, ADGRF5P1, FAM88B, LERFS, TMEM252, TMEM252-DT, MAMDC2, SMC5, ENSG00000268364, ENSG00000224820, GDA,
ENSG00000288865, AL451127.2, ENSG00000270954, TRPM6, H3P32, PRUNE2, ENSG00000279715, FRMD3-AS1, IDNK, RMI1, LOC101927575, AL161447.2, ENSG00000223012, TUT7, ENSG00000235819, ENSG00000288575, LINC02893, ENSG00000232743, ENSG00000287750, S1PR3, CKS2, SPTLC1, ENSG00000225511, ENSG00000290644, MIRLET7A1HG,
MIRLET7F1, MIRLET7A1, PCAT7, AOPEP, AL157936.1, MIR3074, MIR24-1, HSD17B3, AL162385.2, AL354726.1, TBC1D2, TGFBR1, LOC105376174, AL162394.1, ENSG00000234709, TEX10, ALDOB, ENSG00000270982, MTND3P4, ENSG00000230418, AL359182.1, AL451140.1, ENSG00000236005, RNU6-996P, PALM2AKAP2,
TXN, AL135787.1, PTGR1, RN7SL57P, INIP, RNF183, RGS3, WHRN, ATP6V1G1, TMEM268, RN7SKP128, LOC102724929, RAB14, ENSG00000286718, MIR181B2, ENSG00000214593, AL356309.2, AL161731.1, RALGPS1, LRSAM1, NIBAN2, RNA5SP296, DPM2, COQ4, ODF2,
NUP188, DOLK, DOLPP1, AL592211.2, NTMT1, FNBP1, ENSG00000290769, STKLD1, CACFD1, VAV2, RXRA, MIR4669, COL5A1, TOR4A, ARRDC1-AS1, MT-ND1, MT-TL1, MT-TV, MT-RNR2, MT-ND5, MT-ND4, MT-TH, MT-TS2, MT-TL2, MT-ND4L,
MT-ND6, MT-CYB, MT-TE, MT-TT, MT-TP, KRT18P53, ENSG00000225661, LINC00102, STS, ENSG00000287171, FAM9B, HCCS, HCCS-DT, ENSG00000278218, MSL3, ENSG00000282840, FRMPD4, TMSB4X, ENSG00000289959, LINC02154, AC003035.2, GLRA2, ENSG00000288980, GRPR, RPL6P30,
TXLNG, RBBP7, SCML2, EIF1AX, ENSG00000275681, PHEX, SAT1-DT, ENSG00000289472, RN7SL91P, MIR3915, TMEM47, AL121578.3, MID1IP1, LOC105373175, USP9X, ENSG00000223714, FUNDC1, ENSG00000236751, ZNF674-AS1, ZNF674, SLC9A7, CDK16, FTSJ1, AC115618.1, PRAF2,
ENSG00000288053, SYP-AS1, TSPYL2, KDM5C, USP51, RRAGB, FAAH2, ZXDB, ARHGEF9, LOC128031833, NALF2, RNA5SP507, ENSG00000229324, ENSG00000224208, ERCC6L, NAP1L2, JPX, ENSG00000274430, ENSG00000276784, ENSG00000277922, ENSG00000215105, MAGEE1, RNA5SP509, ENSG00000237106, ATP7A,
ENSG00000248503, CHM, KLHL4, RPSAP15, DIAPH2, TMSB15A, ENSG00000223546, RAB9B, PWWP3B, RADX, RNF128, RIPPLY1, COL4A5, COL4A6, IRS4, ENSG00000237863, GUCY2F, FCF1P4, ENSG00000229487, AMOT, RNU1-57P, PLS3, PLS3-AS1, LINC01285, PGRMC1,
NKRF, ENSG00000289864, SOWAHD, RNF113A, ENSG00000225046, SMIM10L2A, CROCCP1, INTS6L, INTS6L-AS1, MIR504, LOC124905269, AL500522.1, ENSG00000234748, L29074.1, HMGB3, GPR50-AS1, ENSG00000260081, CCNQ, PNCK, HCFC1-AS1, FAM3A, G6PD, IKBKG, BRCC3, RPL26P37
